Set: mantle zone of isBM
Species: Mus musculus
Database: Enrichr library Allen Brain Atlas
Set type: genes expressed above or below the brain average in a brain structure
Resource: http://www.brain-map.org/

Up-regulated or higher (301):
Abat Abhd10 Acaca Acly Acp6 Adamts10 Adipor2 Agr3 Agtr2 Akr1b1 Aldh1a1 Amigo2 Amigo3 Ampd3 Amtn Ankrd34b Ankrd6 Antkmt Ap3s2 Apba1 Apeh Arhgap12 Arhgef15 Arl10 Armcx6
As3mt Asb5 Asl Atp6v1g1 Awat2 Bbs4 Bbx C15ORF48 Cacna2d2 Cacng4 Calcr Camp Carmil3 Cast Cbln4 Ccdc28a Ccdc78 Ccdc89 Ccl28 Cdc6 Cdh8 Cdhr2 Cdhr4 Cds2 Cdyl2
Cebpg Cep43 Cept1 Chaf1b Chrna5 Chrnb3 Cideb Clcn5 Clec5a CMTM2 Cntn1 Cntnap3 Corin Cox4i2 Cpa5 Crat Crebzf Cryba2 Gip Cthrc1 Cyp51 Daam2 Dbx1 Dcst1 Ddc
Ddx3x Dennd1b Dennd3 Dlk1 Dll1 Dnajc12 Dnpep Dph3 Dpyd Dpysl5 Drc11 Dtna Efcab5 Elovl6 Eml2 En1 En2 Erap1 Esr2 Esrrb Exd1 Fah Fam149a Fam169a Fam184a
Fam47c Fam8a1 Fan1 Fancl Fdft1 Fgd5 Foxa1 Gabrq Gatad1 Gch1 Gjd3 Glra3 Glyctk Gmps Gpc3 Gpc5 Gpr37 Grb10 Gucy2c Gyg1 Hapln2 Haus4 Hcrtr1 Hdac6 Hpf1
Hps1 Hsdl1 Hspa12b Htr1a Icmt Idh1 Ier3ip1 Ifit1 Ift46 Il17f Il27ra Inpp5f Insig1 Irx1 Irx2 Isl2 Kank4 Kcnd3 Kcnh8 Kcnk7 Kcns3 Klf11 Klhl1 Krt4 Lamp3
Lancl3 Lctl Lipa Lix1 Lmx1b LOC100132146 LOC101928761 Lpar1 Lrrc3b Lrrc69 Lsr M6pr Maged2 Maoa Maob Mapk1ip1l Mcrip1 Mepe Mif MMP23B Mobp Pip Mvd Mvk Myom3
NAT6 Ncam1 Ndufa1 Ndufaf2 Nemp1 Nhlrc1 Nkain4 Nol7 Nsun3 Nsun4 Ntf3 Ntn1 Ntsr1 Odf4 Oprm1 Or4q3 Pafah1b3 Pax5 Pax7 Pbx3 Pcdhac1 Pcdhac2 Pdilt Pfdn4 Pgap1
Pgm1 Pgrmc2 Plb1 Plekhg4 Plin3 Pnoc Ppp2r2b Prkn Prkra Prmt2 Prr5l Psme1 Ptger2 Ptger4 Ptov1 Ptpru Tns1 Rac2 Rac3 Rcan3 Reg3a Ret Rgs2 Rimklb Rit2
Rnf152 Rnf170 Rpl37a Rps17 Rragb Runx1 S100a10 Sc5d Scg2 Sdc2 Sec24a Sergef Sfn Sh2d7 Sirt4 Slc10a2 Slc10a4 Slc17a8 Slc18a2 Slc18a3 Slc22a3 Slc25a13 Slc37a2 Slc46a2 Slc5a7
Slc6a3 Slc6a4 Slc7a1 Slco3a1 Slit2 Smad9 Smyd3 Snrpd2 Snx6 Spa17 Spag16 Spag4 Stard10 Stard13 Stat2 Steap4 Stx3 Sync Tacr3 Teddm1a Tfap2c Tm4sf20 Tmc1 Tmem126b Tmem41b
Tmem53 Tmtc3 Tph2 Trappc5 Tspan6 TSSK1B Ttc12 Tubgcp3 Uck1 Ugdh Ugt8a Umod Vat1 Vipr2 Vit Vmo1 Vwa5b1 Wnt5a Wwp2 Xbp1 Xrcc3 Zbtb2 Zcchc17 Zfp551 ZNF208
Zw10

Down-regulated or lower (300):
Dock2, Mpeg1, Cwc25, Fhip1a, Mrps21, Cdh7, Dnhd1, Cysltr2, Lhx6, C1ORF146, Ino80, Odam, Drc5, Furin, Mafb, Pnmt, Tbx4, LTO1, Lmo2, Islr2, Kcnip2, Bcl2l11, Ncf2, Lta, Trp53inp1,
Hrh3, Mpig6b, Tpm3, Bcl9l, Alpk1, Sycp2, Or6f1, Adamts14, Ms4a2, Tbccd1, Nr2e1, Ckap2, Psors1c2, SLCO1A2, Ppp1r42, Mef2a, Cdc42se1, F11r, Gstm5, UGT2B10, Exoc8, Ppp3ca, Arhgap17, Prelid2, Serpinc1,
Zfp516, Asxl3, Cox18, Sowaha, Usp28, Inhba, Lamb3, Rexo1, Ankrd27, Gabra5, Cst5, Capg, Trib1, Srpk3, Mylpf, Fbxo6, Tlr2, Ptprr, Hscb, Zfp580, ZNF446, Prdm16, Wnt4, Ints5, Fbxl7,
Acap2, C4ORF47, Eomes, Hk2, Col9a2, C15ORF27, Rdh5, Aqp2, Noc2l, Hpgds, Inpp4b, Pask, Gpr15, Hivep3, Xirp1, Ooep, Tfap2b, Hnrnpf, Tmem132d, Tnfrsf1a, Tmem198, Siglecl1, Phrf1, Abcb7, Ankdd1b,
Crtc2, Plpp4, Glis1, Klhl10, Fndc3b, Fyb2, Spib, Il4ra, Klhl28, Acap3, Sun5, C9ORF173, Clec4a2, Gk, Tns4, Zfp451, Ciz1, Glipr2, Myh9, Ccdc7a, Phyhip, Gnrh1, Plcb2, Krt31, Mas1,
Tctn2, Serpinb9, Tsga13, Ubtd1, Tekt3, Srsf4, Frzb, Cenpi, Cd6, Ngf, Zfp608, Ctdspl, Clec4g, Gstk1, Ramp1, Adrb2, Tiparp, Usp3, Nxnl2, Hrh2, Spata4, Gpa33, Raly, Man2a1, Krt24,
Skap1, Ccng1, Ccr4, Cnot6, Hlf, Rnf167, Foxr1, Eef2kmt, Ctcf, Nr2f6, Vegfc, Apex2, Zdhhc18, Mybpc3, Ptpmt1, Mier2, Mgat4a, Adamdec1, Rftn2, Ccl11, Foxi3, Ubxn6, Rgs4, Polq, Ptpn3, Aqr,
Zmynd10, Usp16, Lhx2, Tmem215, Runx1t1, C20ORF24, Uggt2, Agr2, LOC102723545, Ska1, Nab2, Kcnk18, Pheta2, Calhm5, Tnfaip8, Magt1, Ptk2b, Igfbp1, Add3, ZNF469, Ppdpf, Tbx10, Kctd12, Myh3, Cebpe,
Per1, Epha1, Banf2, Tspo2, Cox7a1, R3hdml, Gtf3a, Mmd2, Disc1, Fmn1, Slco4c1, Pcdhb12, Uhrf2, Prap1, Nuak1, Tmem86a, Slc4a11, Sorcs2, Pkhd1l1, Rbfox1, Foxl1, Gtf2h1, Otub2, Cdrt4, Gcc2,
Or4k1, Nanp, Dhx33, Msh4, Il17rd, Wwc1, Kif15, Rc3h1, Serinc4, Fkbp5, Calhm4, Zbtb24, Bsx, Axin2, Hrh1, Plscr4, Sec31b, Kcnv1, Wdr76, Gprc5a, Dbx2, Grin3b, Ccnc, Nmur2, Npl,
Lbr, Mixl1, C6ORF15, Isx, Socs6, Rem2, Trem2, Cbr4, Rag1, Map3k5, Ap4s1, Lrrc2, Gng10, Slc12a9, Fam81a, Trip6, Cyb5rl, Adamts15, Kctd17, ZNF189, Plch2, Utp4, Wnt10a, Dnmt1, Trip13,
Sh2d6, Ccdc122, Nmrk1, Lysmd4, S100a13, Dhrs7, Vangl1, Foxd1, Hnf4a, Polr2g, Mlec, Apoa1, Prkd3, Neurod2, Eif2a, Slc17a7, Oxnad1, Zfp287, Ky, Inhbe, Slc28a1, Sost, Hoxb3, Npepl1
